Organism: Homo sapiens
Source: Harmonizome dataset Reactome Pathways
Set type: pathway
Association: protein-pathway associations from curated pathways
Measurement: association by literature curation

Genes (26):
- AGER (advanced glycosylation end-product specific receptor)
- APP (amyloid beta precursor protein)
- CHUK (component of inhibitor of nuclear factor kappa B kinase complex)
- DHX9 (DExH-box helicase 9)
- HMGB1 (high mobility group box 1)
- IKBKB (inhibitor of nuclear factor kappa B kinase subunit beta)
- IKBKG (inhibitor of nuclear factor kappa B kinase regulatory subunit gamma)
- IRAK1 (interleukin 1 receptor associated kinase 1)
- IRAK2 (interleukin 1 receptor associated kinase 2)
- MAP3K7 (mitogen-activated protein kinase kinase kinase 7)
- MYD88 (MYD88 innate immune signal transduction adaptor)
- NFKB1 (nuclear factor kappa B subunit 1)
- NFKB2 (nuclear factor kappa B subunit 2)
- NFKBIA (NFKB inhibitor alpha)
- NFKBIB (NFKB inhibitor beta)
- NOD1 (nucleotide binding oligomerization domain containing 1)
- NOD2 (nucleotide binding oligomerization domain containing 2)
- RELA (RELA proto-oncogene, NF-kB subunit)
- RIPK2 (receptor interacting serine/threonine kinase 2)
- S100A12 (S100 calcium binding protein A12)
- S100B (S100 calcium binding protein B)
- SAA1 (serum amyloid A1)
- TAB1 (TGF-beta activated kinase 1 (MAP3K7) binding protein 1)
- TAB2 (TGF-beta activated kinase 1 (MAP3K7) binding protein 2)
- TAB3 (TGF-beta activated kinase 1 (MAP3K7) binding protein 3)
- TRAF6 (TNF receptor associated factor 6)

Gene set: TAK1 activates NFkB by phosphorylation and activation of IKKs complex
Link: http://www.reactome.org/PathwayBrowser/#/R-HSA-445989
